Phenotype: abnormal cartilage development
Species: Mus musculus
Database: Mouse Genome Informatics, Mammalian Phenotype annotations of single-gene genotypes
Description: anomaly in the formation of the nonvascular, resilient, flexible connective tissue found primarily in joints, walls of the thorax, and tubular structures, but which also comprises most of the skeleton in early fetal life
Identifier: MP:0000164
Synonyms: abnormal cartilage formation; abnormal chondrogenesis; dyschondrogenesis
Parent terms: is a abnormal cartilage morphology; is a abnormal skeleton development
Child terms with annotated genes: abnormal long bone hypertrophic chondrocyte zone (112); abnormal long bone epiphyseal plate proliferative zone (68); abnormal synchondrosis (17); abnormal intervertebral disk development (13); abnormal cranial cartilage development (8)

Genes whose perturbation gives this phenotype (57):
- Ccn2 (cellular communication network factor 2): Ccn2<tm1Kml>/Ccn2<tm1Kml> PMID:12736220
- Ihh (Indian hedgehog): Ihh<tm1Amc>/Ihh<tm1Amc> PMID:10465785; Ihh<tm1.1Dcha>/Ihh<tm1.1Dcha> PMID:19252479
- Mia3 (MIA SH3 domain ER export factor 3): Mia3<tm1Lex>/Mia3<tm1Lex> PMID:21606205
- Adamtsl2 (ADAMTS-like 2): Adamtsl2<stb>/Adamtsl2<stb> PMID:5713631
- Bmper (BMP-binding endothelial regulator): Bmper<tm1Ysas>/Bmper<tm1Ysas> PMID:17035289; Bmper<tm2Ysas>/Bmper<tm2Ysas> PMID:17035289
- Nkx3-2 (NK3 homeobox 2): Nkx3-2<tm1.1Tlu>/Nkx3-2<tm1.1Tlu> PMID:10572046; Nkx3-2<tm1Bobh>/Nkx3-2<tm1Bobh> PMID:12204261; Nkx3-2<tm1Tno>/Nkx3-2<tm1Tno> PMID:10886375; 1 more
- Sox9 (SRY (sex determining region Y)-box 9): Sox9<tm1Crm>/Sox9<+> PMID:11371614
- Foxc1 (forkhead box C1): Foxc1<ch>/Foxc1<ch>
- Col2a1 (collagen, type II, alpha 1): Col2a1<tm1Prc>/Col2a1<tm1Prc> PMID:7590256; Col2a1<tm1Prc>/Col2a1<+> PMID:7590256; Col2a1<tm1Prc>/Col2a1<tm1Prc> PMID:12814946; 3 more
- Tgfbr1 (transforming growth factor, beta receptor I): Tgfbr1<R244Q>/Tgfbr1<R244Q> PMID:21841138; Tgfbr1<R244Q>/Tgfbr1<+> PMID:21841138
- Pkdcc (protein kinase domain containing, cytoplasmic): Pkdcc<tm1.2Azun>/Pkdcc<tm1.2Azun> PMID:23792766
- Hspg2 (perlecan (heparan sulfate proteoglycan 2)): Hspg2<tm1Nid>/Hspg2<tm1Nid> PMID:10545953; Hspg2<tm1Ref>/Hspg2<tm1Ref> PMID:12814946
- Bmp5 (bone morphogenetic protein 5): Bmp5<se>/Bmp5<se>; Bmp5<se>/Bmp5<se> PMID:13563786
- Piga (phosphatidylinositol glycan anchor biosynthesis, class A): Piga<tm1.1Tak>/Piga<+> PMID:10092065
- Cacna1h (calcium channel, voltage-dependent, T type, alpha 1H subunit): Cacna1h<tm1Kcam>/Cacna1h<tm1Kcam> PMID:24778262
- Smpd3 (sphingomyelin phosphodiesterase 3, neutral): Smpd3<fro>/Smpd3<fro> PMID:6391574
- Ror2 (receptor tyrosine kinase-like orphan receptor 2): Ror2<tm1Ymi>/Ror2<tm1Ymi> PMID:10651906; Ror2<tm1Anec>/Ror2<tm1Anec> PMID:18353862
- Cnn1 (calponin 1): Cnn1<tm1Tkhi>/Cnn1<tm1Tkhi> PMID:9893025
- Bpnt2 (3'(2'), 5'-bisphosphate nucleotidase 2): Bpnt2<Gt(KST245)Byg>/Bpnt2<Gt(KST245)Byg> PMID:18539921; Bpnt2<Gt(RST634)Byg>/Bpnt2<Gt(RST634)Byg> PMID:18695242
- Cbs (cystathionine beta-synthase): Cbs<tm1Unc>/Cbs<tm1Unc> PMID:15622513
- Ccn3 (cellular communication network factor 3): Ccn3<tm1Cabo>/Ccn3<+> PMID:18289368; Ccn3<tm1Cabo>/Ccn3<tm1Cabo> PMID:18289368
- Papss2 (3'-phosphoadenosine 5'-phosphosulfate synthase 2): Papss2<bm>/Papss2<bm> PMID:1269836; Papss2<bm>/Papss2<bm> PMID:7202842
- Pkd1 (polycystin 1, transient receptor potential channel interacting): Pkd1<tm1Rsa>/Pkd1<tm1Rsa> PMID:11593033
- G6pc1 (glucose-6-phosphatase catalytic subunit 1): G6pc1<tm1Jyc>/G6pc1<tm1Jyc> PMID:8640227
- Fgfr1 (fibroblast growth factor receptor 1): Fgfr1<tm4Jrt>/Fgfr1<tm4Jrt> PMID:9694798
- hcp (hypochondrodysplasia): hcp/hcp PMID:3222208
- Mmp14 (matrix metallopeptidase 14 (membrane-inserted)): Mmp14<tm1Hbh>/Mmp14<tm1Hbh> PMID:14610065; Mmp14<tm1Ktry>/Mmp14<tm1Ktry> PMID:10737763
- Runx2 (runt related transcription factor 2): Runx2<tm1Kish>/Runx2<tm1Kish> PMID:10213384; Runx2<tm1Mjo>/Runx2<tm1Mjo> PMID:9182764; Runx2<tm1Gss>/Runx2<tm1Gss> PMID:11438701; 1 more
- can (cartilage anomaly): can/can PMID:4277703
- Gdf5 (growth differentiation factor 5): Gdf5<bp-H>/Gdf5<bp-H> PMID:125666; Gdf5<bp-H>/Gdf5<bp-H> PMID:5949834
- Pth (parathyroid hormone): Pth<tm1Dgo>/Pth<tm1Dgo> PMID:11994406
- Tacc3 (transforming, acidic coiled-coil containing protein 3): Tacc3<tm1Tno>/Tacc3<tm1Tno> PMID:17359303
- Ddrgk1 (DDRGK domain containing 1): Ddrgk1<em1Brle>/Ddrgk1<em1Brle> PMID:28263186
- Kdm6b (KDM1 lysine (K)-specific demethylase 6B): Kdm6b<tm1.1Cdcn>/Kdm6b<tm1.1Cdcn> PMID:25587042
- Fgf9 (fibroblast growth factor 9): Fgf9<tm1Zgwg>/Fgf9<tm1Zgwg> PMID:28169396
- Mmp13 (matrix metallopeptidase 13): Mmp13<tm1Jdar>/Mmp13<tm1Jdar> PMID:17275784
- Mir140 (microRNA 140): Mir140<em1Tkob>/Mir140<em1Tkob> PMID:30804514; Mir140<em1Tkob>/Mir140<+> PMID:30804514
- Igf2 (insulin-like growth factor 2): Igf2<tm1Snha>/Igf2<+> PMID:21148188
- Hapln1 (hyaluronan and proteoglycan link protein 1): Hapln1<tm1Nid>/Hapln1<tm1Nid> PMID:9988279
- Atp6v1h (ATPase, H+ transporting, lysosomal V1 subunit H): Atp6v1h<em1Xhd>/Atp6v1h<+> PMID:27924156
- Pthlh (parathyroid hormone-like peptide): Pthlh<tm1Hmk>/Pthlh<tm1Hmk> PMID:11994406; Pthlh<tm1Hmk>/Pthlh<tm1Hmk> PMID:8314082
- Acan (aggrecan): Acan<cmd>/Acan<cmd>; Acan<cmd>/Acan<cmd> PMID:1757493
- Hhat (hedgehog acyltransferase): Hhat<Tg(TFAP2A-cre)1Will>/Hhat<Tg(TFAP2A-cre)1Will> PMID:23055936
- Pex7 (peroxisomal biogenesis factor 7): Pex7<tm1Rjaw>/Pex7<tm1Rjaw> PMID:12915479
- Bmpr1b (bone morphogenetic protein receptor, type 1B): Bmpr1b<tm1Kml>/Bmpr1b<tm1Kml> PMID:10631182; Bmpr1b<Tg(ACTB-FLP)4917Dym>/Bmpr1b<Tg(ACTB-FLP)4917Dym> PMID:10631181
- Nabp2 (nucleic acid binding protein 2): Nabp2<tm1.2Nfel>/Nabp2<tm1.2Nfel> PMID:22940690
- Pbx4 (pre B cell leukemia homeobox 4): Pbx4<em2Hncs>/Pbx4<em2Hncs> PMID:38230761
- cby (chubby): cby/cby PMID:3571949
- Sec23a (SEC23 homolog A, COPII coat complex component): Sec23a<Gt(RRE297)Byg>/Sec23a<Gt(RRE297)Byg> PMID:26494538
- Shh (sonic hedgehog signaling molecule): Shh<Dsh>/Shh<+> PMID:15841179
- Col12a1 (collagen, type XII, alpha 1): Col12a1<tm1Debi>/Col12a1<tm1Debi> PMID:21670218
- pc (phocomelic): pc/pc PMID:13525591
- Itga10 (integrin, alpha 10): Itga10<tm1Ref>/Itga10<tm1Ref> PMID:15713743
- Lmx1b (LIM homeobox transcription factor 1 beta): Lmx1b<tm1Rjo>/Lmx1b<tm1Rjo> PMID:9664684
- Enpp1 (ectonucleotide pyrophosphatase/phosphodiesterase 1): Enpp1<tm1Gdg>/Enpp1<tm1Gdg> PMID:15625282
- Med31 (mediator complex subunit 31): Med31<l11Jus15>/Med31<l11Jus15> PMID:20347762
- Hoxa2 (homeobox A2): Hoxa2<tm1Ipc>/Hoxa2<tm1Ipc> PMID:7903601

Further genes annotated to more specific terms (121):
Slc26a2, Cilk1, Nell1, Flnb, Cant1, Arid5b, Prkg2, smc, Mex3c, Tle4, Tbx6, Fgf23, Arl6, Matn3, Prkcd, Chd4, Tnni2, Col27a1, Tcirg1, Tnfrsf11a, Msx2, Gas1, Sik3, Tnfsf11, Chst11,
Ext1, ocd, pad, Fgf18, Comp, f, Mitf, Npr2, Prrx1, Fgf21, Dmp1, Kat6b, Slc35a3, Hes7, Nfix, Creb3l2, Smarcal1, am, Fgfr3, Mgp, Tmem263, Galns, P3h1, Acp5, Slc35d1,
Pfas, Chad, Etl4, Col10a1, Evc2, Asap1, Rgn, Memo1, Irs1, Poc1a, Lep, Adamts17, Egr2, Cav1, Snap25, Nppc, Smad3, Lgals3, Pitx1, Prkar1a, Mmp9, Csgalnact1, Pax1, Evc, Spred2,
Vdr, Csf1, Adam17, Col11a1, Gulo, Dusp6, Dym, Slc39a13, Xylt1, Gpc6, Thrb, Clec3b, Csf1r, Rpl10a, Twsg1, Scube2, Ghr, Npr3, Intu, Igf1, Fgfr2, Socs2, Slc10a7, Hdac4, Pth1r,
Trps1, Adamts10, Fosl2, Phex, Rgs10, Ggt1, tsl, Ncdn, Thra, Tmem107, Idua, Ltbp3, Nlrp3, Kl, Ifitm5, Fos, Chsy1, Casr, Tshr, Opa3, Ift80
